# negative regulation of vascular endothelial cell proliferation

Organism: Macaca mulatta
Source: Gene Ontology annotations
Aspect: biological process
Evidence codes: IEA electronic annotation

Any process that stops, prevents or reduces the frequency, rate or extent of vascular endothelial cell proliferation.

Genes annotated directly (2):
- FLT1 (fms related receptor tyrosine kinase 1): involved in, IEA
- MEF2C (myocyte enhancer factor 2C): involved in, IEA

Identifier: GO:1905563
Synonyms: down regulation of vascular endothelial cell proliferation; down-regulation of vascular endothelial cell proliferation; downregulation of vascular endothelial cell proliferation
Parent terms: is a negative regulation of endothelial cell proliferation; is a regulation of vascular endothelial cell proliferation
Regulates: negatively regulates vascular endothelial cell proliferation
